Compounds and their targets, Probes & Drugs
Organism: Homo sapiens

TEMPOL: SOD1 (modulator)
AEOL-10150: SOD1 (modulator)
PD006654: SORD (biochemical pActivity 6.61)
(6S)-CP-470711: SORD (biochemical pActivity 7.72)
CP-470,711: SORD (biochemical pActivity 8.0)
Sorbitol dehydrogenase-IN-1: SORD (biochemical pActivity 8.05)
AF40431: SORT1 (biochemical pActivity 5.4)
AF38469: SORT1 (biochemical pActivity 6.37)
NEUROTENSIN: SORT1 (biochemical pActivity 6.44); NTSR2 (agonist; biochemical pActivity 8.8; cellular pActivity 7.64); NTSR1 (agonist; biochemical pActivity 9.0; cellular pActivity 9.22)
CADA: SORT1 (cellular pActivity 6.42); CD4 (cellular pActivity 6.68)
VUBI1: SOS1 (activator; biochemical pActivity 7.36; cellular pActivity 6.13)
SOS1-IN-1-15: SOS1 (binding agent, inhibitor; biochemical pActivity 8.3; cellular pActivity 7.89); KRAS (biochemical pActivity 8.08)
MRTX0902: SOS1 (binding agent, inhibitor; biochemical pActivity 8.72; cellular pActivity 7.46)
SOS1-IN-1: SOS1 (biochemical pActivity 4.65)
RAS activator compound 1: SOS1 (biochemical pActivity 5.02; cellular pActivity 5.02)
SOS1/EGFR-IN-1: SOS1 (biochemical pActivity 7.38); EGFR (biochemical pActivity 9.0)
Antimalarial agent 13: SOS1 (cellular pActivity 5.01)
PD216665: SOS1 (cellular pActivity 6.27)
PD172659: SOS1 (cellular pActivity 6.66)
PD172663: SOS1 (cellular pActivity 6.74)
PD172661: SOS1 (cellular pActivity 6.82)
PD216667: SOS1 (cellular pActivity 6.82)
PD215942: SOS1 (cellular pActivity 7.11)
PD216669: SOS1 (cellular pActivity 7.2)
PD215946: SOS1 (cellular pActivity 7.24)
PD216673: SOS1 (cellular pActivity 7.26)
PD215944: SOS1 (cellular pActivity 7.31); VHL (cellular pActivity 7.31)
PD215938: SOS1 (cellular pActivity 7.35)
PD216663: SOS1 (cellular pActivity 7.35)
PD215951: SOS1 (cellular pActivity 7.36)
PD216671: SOS1 (cellular pActivity 7.36)
PD215948: SOS1 (cellular pActivity 7.38)
PD216675: SOS1 (cellular pActivity 7.46)
ZZ151: SOS1 (cellular pActivity 7.81); VHL (cellular pActivity 7.81)
MMV000986: SOS2 (biochemical pActivity 5.34)
AACA: SOST (biochemical pActivity 7.76)
Sm4: SOX18 (biochemical pActivity 4.01; cellular pActivity 4.76)
WAY-359534: SOX18 (cellular pActivity 4.48)
TERAMEPROCOL: SP1 (modulator)
PD193606: SPA (cross-linking agent; covalent)
